# PF-04827736

Organism: Homo sapiens
Source: Probes & Drugs

Targets (10):
- PDE1C (phosphodiesterase 1C): biochemical pActivity 7.42
- PDE7B (phosphodiesterase 7B): biochemical pActivity 7.38
- PDE8B (phosphodiesterase 8B): biochemical pActivity 7.81
- PDE2A (phosphodiesterase 2A): biochemical pActivity 7.32
- PDE11A (phosphodiesterase 11A): biochemical pActivity 7.46
- PDE10A (phosphodiesterase 10A): biochemical pActivity 6.39
- PDE1A (phosphodiesterase 1A): biochemical pActivity 7.38
- PDE5A (phosphodiesterase 5A): biochemical pActivity 7.26
- PDE1B (phosphodiesterase 1B): biochemical pActivity 8.04
- PDE4D (phosphodiesterase 4D): biochemical pActivity 7.58
